Organism: Homo sapiens
Source: GeneSigDB
Tissue: Lung not cancer
Study organism: Human
Platform: CodeLink_UniSet_Human_I_Bioarray
Source paper: PMID 20332630, Table41

Genes (23):
AREG, CEP19, CHAC1, DEFB1, FADS1, HAPLN2, IRX4, MMP3, MYC, NDUFV2, OSBPL8, PFKP, PLA1A, PRKCA, RASD1, SAA1, SAA2, SAA4, SLC38A1, SLPI, STAP1, UBD, ZEB1

Signature: Lung_not_cancer_Crul10_25genes_up
Top 25 of the most highly up-regulated genes between COPD patients with acute exacerbation vs stable COPD patients
